Organism: Mus musculus
Source: Rat Genome Database disease ontology annotations
Evidence codes: IAGP association of genotype and phenotype; IMP mutant phenotype; ISO sequence orthology

Genes annotated directly (1):
- Sall4 (spalt like transcription factor 4): IAGP from MouseDO; IMP PMID:16790473; ISO from OMIM; 1 more

Disease: Duane-radial ray syndrome
A syndrome characterized by upper limb anomalies, ocular anomalies, and, in some cases, renal anomalies and that has material basis in heterozygous mutation in the SALL4 gene on chromosome 20q13.
Identifier: DOID:0060747
Synonyms: acro-renal-ocular syndrome; acrorenocular syndrome; DRRS; DR syndrome; Duane anomaly with radial abnormalities and deafness; Duane anomaly with radial ray abnormalities and deafness
Parent terms: is a autosomal dominant disease; is a syndrome; is a Eye Abnormalities
